Organism: Rattus norvegicus
Source: miEAA, miRBase Seed family mature

microRNAs (1):
rno-miR-3584-3p

microRNA set: CCCGCAU
